replication-born double-strand break repair via sister chromatid exchange
Candida albicans SC5314, Gene Ontology annotations

The repair of a replication-born double-strand DNA break in which the DNA molecule is repaired using the homologous sequence of the sister chromatid which serves as a template to repair the breaks.

Identifier: GO:1990414
Synonyms: replication-born DSB repair by SCE
Parent terms: is a double-strand break repair via homologous recombination
Aspect: biological process
Evidence codes: IBA biological aspect of ancestor

Genes annotated directly (2):
- CAALFM_C407220CA (cohesin-loading factor complex subunit): involved in, IBA
- MCD1 (kleisin alpha): involved in, IBA
